Organism: Homo sapiens
Source: Enrichr library Jensen TISSUES (part 1 of 4)
Set type: genes or proteins expressed in a tissue or cell type
Resource: http://tissues.jensenlab.org/

Genes (11685):
61E3, A-575C2, A1BG, A2A3Q1, A4D104, A4GALT, A8MUH5, A8MZ04, AAAS, AACS, AADAT, AAGAB, AAK1, AAMP, AANAT, AARD, AARS1, AARS2, AASDH, AASS, AATF, ABAT, ABCA1, ABCA10, ABCA12,
ABCA13, ABCA2, ABCA3, ABCA5, ABCA7, ABCA9, ABCB1, ABCB10, ABCB4, ABCB5, ABCB8, ABCB9, ABCC10, ABCC11, ABCC2, ABCC3, ABCC8, ABCC9, ABCD2, ABCD3, ABCD4, ABCE1, ABCF2, ABCF3, ABCG1,
ABCG2, ABCG4, ABCG5, ABCG8, ABHD1, ABHD10, ABHD11, ABHD12, ABHD12B, ABHD13, ABHD14B, ABHD15, ABHD18, ABHD2, ABHD3, ABHD5, ABHD6, ABHD8, ABI1, ABI3, ABI3BP, ABITRAM, ABL1, ABL2, ABLIM1,
ABLIM2, ABLIM3, ABR, ABRA, ABRACL, ABRAXAS1, ABRAXAS2, ABTB1, ABTB2, AC145205, ACAA1, ACAA2, ACACA, ACACB, ACAD11, ACAD8, ACAD9, ACADL, ACADM, ACADS, ACADVL, ACAP1, ACAP2, ACAT1, ACAT2,
ACBD3, ACBD5, ACBD6, ACCS, ACE2, ACER1, ACHE, ACIN1, ACKR5, ACLY, ACO1, ACO2, ACOD1, ACOT12, ACOT13, ACOT4, ACOT6, ACOT7, ACOT8, ACOT9, ACOX1, ACOX2, ACOX3, ACOXL, ACP1,
ACP6, ACP7, ACRBP, ACSBG1, ACSBG2, ACSF3, ACSL3, ACSL4, ACSL5, ACSL6, ACSM1, ACSM3, ACSM4, ACSM5, ACSS1, ACSS2, ACSS3, ACTA1, ACTA2, ACTB, ACTBL2, ACTC1, ACTG1, ACTG2, ACTL6A,
ACTL6B, ACTL7A, ACTL8, ACTL9, ACTMAP, ACTN1, ACTN2, ACTN4, ACTR1A, ACTR2, ACTR3, ACTR3B, ACTR3C, ACTR5, ACTR6, ACTRT1, ACTRT3, ACVR1, ACVR1C, ACVR2A, ACVR2B, ACVRL1, ACY3, ACYP1, ACYP2,
ADA, ADA2, ADAD1, ADAM12, ADAM15, ADAM17, ADAM2, ADAM21, ADAM22, ADAM23, ADAM29, ADAM32, ADAM7, ADAM8, ADAM9, ADAMDEC1, ADAMTS10, ADAMTS12, ADAMTS13, ADAMTS15, ADAMTS18, ADAMTS19, ADAMTS2, ADAMTS20, ADAMTS3,
ADAMTS4, ADAMTS5, ADAMTS6, ADAMTSL3, ADAMTSL4, ADAMTSL5, ADAR, ADARB1, ADARB2, ADAT1, ADAT3, ADCK5, ADCY1, ADCY10, ADCY2, ADCY3, ADCY4, ADCY6, ADCY8, ADCY9, ADD1, ADD2, ADD3, ADGRA1, ADGRA3,
ADGRB3, ADGRD1, ADGRD2, ADGRE3, ADGRE5, ADGRF1, ADGRF2P, ADGRF4, ADGRG3, ADGRG4, ADGRG5, ADGRG7, ADGRL3, ADH1A, ADH1B, ADH7, ADI1, ADIG, ADIPOR2, ADISSP, ADK, ADM, ADM2, ADNP, ADNP2,
ADO, ADORA3, ADPRH, ADPRHL1, ADPRM, ADPRS, ADRA1A, ADRA1D, ADRB1, ADRM1, ADSL, ADTRP, AEBP1, AEBP2, AFAP1, AFAP1L1, AFDN, AFF2, AFF3, AFF4, AFG1L, AFG2A, AFG3L2, AFMID, AFP,
AFTPH, AGA, AGAP2, AGAP3, AGBL1, AGBL2, AGBL3, AGBL4, AGFG1, AGGF1, AGK, AGL, AGMAT, AGMO, AGO2, AGPAT2, AGPAT4, AGPAT5, AGPS, AGRN, AGRP, AGTPBP1, AGTR2, AGXT, AHCTF1,
AHCY, AHCYL1, AHDC1, AHI1, AHNAK, AHNAK2, AHR, AHSA1, AHSA2P, AHSG, AIDA, AIF1L, AIFM2, AIFM3, AIM2, AIMP1, AIMP2, AIP, AIRE, AIRIM, AK1, AK4, AK5, AK8, AK9,
AKAP1, AKAP10, AKAP11, AKAP13, AKAP17A, AKAP19, AKAP4, AKAP5, AKAP6, AKAP7, AKAP8, AKAP8L, AKAP9, AKIRIN1, AKNAD1, AKR1A1, AKR1B1, AKR1C1, AKR1C3, AKR1C8, AKR7A2, AKT1, AKT1S1, AKT2, AKT3,
AKTIP, AL137798, AL354898, AL592170, ALAD, ALAS1, ALAS2, ALB, ALCAM, ALDH16A1, ALDH18A1, ALDH1A1, ALDH1A2, ALDH1B1, ALDH1L1, ALDH1L2, ALDH2, ALDH3A2, ALDH3B2, ALDH4A1, ALDH5A1, ALDH6A1, ALDH7A1, ALDH9A1, ALDOA,
ALDOC, ALG1, ALG10, ALG10B, ALG12, ALG13, ALG5, ALG8, ALG9, ALK, ALKAL1, ALKBH1, ALKBH2, ALKBH3, ALKBH4, ALKBH5, ALKBH7, ALKBH8, ALLC, ALOX12, ALOX15, ALOX5, ALOX5AP, ALOXE3, ALPG,
ALPI, ALPK1, ALPK2, ALPK3, ALPL, ALPP, ALS2CL, ALX1, ALYREF, AMBP, AMBRA1, AMD1, AMDHD1, AMDHD2, AMELX, AMELY, AMER2, AMER3, AMFR, AMH, AMIGO1, AMIGO3, AMMECR1, AMN, AMN1,
AMPD1, AMPD2, AMPH, AMT, AMTN, AMY1A, AMZ1, AMZ2, ANAPC1, ANAPC11, ANAPC13, ANAPC15, ANAPC16, ANAPC2, ANAPC4, ANAPC5, ANAPC7, ANGPT1, ANGPT2, ANGPT4, ANGPTL1, ANGPTL2, ANGPTL3, ANGPTL4, ANGPTL5,
ANK2, ANK3, ANKAR, ANKEF1, ANKFN1, ANKFY1, ANKIB1, ANKK1, ANKLE1, ANKRD10, ANKRD11, ANKRD12, ANKRD13A, ANKRD13B, ANKRD13C, ANKRD13C-DT, ANKRD13D, ANKRD16, ANKRD17, ANKRD18A, ANKRD18B, ANKRD2, ANKRD20A2P, ANKRD20A4P, ANKRD24,
ANKRD26, ANKRD27, ANKRD30A, ANKRD31, ANKRD33, ANKRD33B, ANKRD34A, ANKRD34C, ANKRD35, ANKRD37, ANKRD40, ANKRD42, ANKRD49, ANKRD52, ANKRD55, ANKRD6, ANKRD7, ANKS1B, ANKS3, ANKS4B, ANKS6, ANKZF1, ANLN, ANO10, ANO2,
ANO3, ANO4, ANO7, ANP32A, ANP32E, ANTKMT, ANXA1, ANXA10, ANXA11, ANXA13, ANXA2, ANXA2R, ANXA3, ANXA5, ANXA6, ANXA7, ANXA9, AOC1, AOC2, AOX1, AP1AR, AP1G1, AP1G2, AP1M1, AP2A1,
AP2A2, AP2B1, AP2M1, AP3B1, AP3B2, AP3M2, AP4B1, AP4E1, AP4S1, AP5S1, AP5Z1, APAF1, APBA1, APBA2, APBA3, APBB1, APBB1IP, APBB2, APBB3, APC, APCDD1, APEH, APEX1, APH1A, API5,
APIP, APLF, APLNR, APLP1, APLP2, APMAP, APOBEC2, APOBEC3A, APOBEC3D, APOBR, APOE, APOH, APOL1, APOL2, APOL5, APOL6, APOLD1, APOO, APOOL, APP, APPL1, APPL2, APTX, AQP1, AQP11,
AQP4, AQP7, ARAP1, ARB2A, ARC, ARCN1, AREG, ARF1, ARF6, ARFGAP1, ARFGAP2, ARFGEF1, ARFGEF2, ARFGEF3, ARFIP1, ARFRP1, ARG1, ARG2, ARGLU1, ARHGAP1, ARHGAP10, ARHGAP11A, ARHGAP11B, ARHGAP12, ARHGAP15,
ARHGAP18, ARHGAP19, ARHGAP20, ARHGAP21, ARHGAP22, ARHGAP23, ARHGAP24, ARHGAP25, ARHGAP26, ARHGAP28, ARHGAP32, ARHGAP33, ARHGAP35, ARHGAP36, ARHGAP39, ARHGAP40, ARHGAP42, ARHGAP44, ARHGAP45, ARHGAP5, ARHGAP6, ARHGAP9, ARHGDIA, ARHGDIB, ARHGEF10L,
ARHGEF11, ARHGEF12, ARHGEF15, ARHGEF16, ARHGEF17, ARHGEF2, ARHGEF25, ARHGEF26, ARHGEF28, ARHGEF3, ARHGEF33, ARHGEF35, ARHGEF37, ARHGEF39, ARHGEF4, ARHGEF40, ARHGEF5, ARHGEF6, ARHGEF7, ARHGEF9, ARID1A, ARID1B, ARID3A, ARID3B, ARID4A,
ARID5A, ARID5B, ARIH1, ARK2C, ARK2N, ARL10, ARL11, ARL13A, ARL13B, ARL14, ARL14EP, ARL15, ARL16, ARL2, ARL2BP, ARL3, ARL4C, ARL5A, ARL5B, ARL6, ARL6IP1, ARL6IP4, ARL6IP5, ARL8A, ARL8B,
ARLN, ARMC1, ARMC10, ARMC2, ARMC5, ARMC6, ARMC7, ARMC8, ARMC9, ARMCX1, ARMCX3, ARMCX4, ARMCX5, ARMCX6, ARMH3, ARNT, ARNT2, ARPC2, ARPC3, ARPC5, ARPC5L, ARPIN, ARPP21, ARRB1, ARRDC1,
ARRDC1-AS1, ARRDC4, ARSA, ARSB, ARSD, ARSF, ARSG, ARSI, ARSJ, ARSK, ART1, ART4, ART5, ARVCF, AS3MT, ASAH1, ASAP1, ASAP2, ASB1, ASB10, ASB13, ASB15, ASB3, ASB5, ASB8,
ASB9, ASCC1, ASCC3, ASCL1, ASCL3, ASCL4, ASGR1, ASGR2, ASH1L, ASIC2, ASIC4, ASMTL, ASNS, ASNSD1, ASPA, ASPDH, ASPH, ASPHD1, ASPHD2, ASPM, ASPN, ASPSCR1, ASRGL1, ASS1, ASTE1,
ASTL, ASTN2, ASZ1, ATAD1, ATAD2, ATAD2B, ATAD3A, ATAD3B, ATE1, ATF1, ATF2, ATF3, ATF4, ATF5, ATF6, ATF7IP, ATF7IP2, ATG10, ATG101, ATG12, ATG14, ATG16L2, ATG2A, ATG2B, ATG3,
ATG4A, ATG4B, ATG4C, ATG5, ATG7, ATG9A, ATIC, ATL1, ATM, ATN1, ATOH7, ATOSA, ATOSB, ATP10A, ATP10B, ATP10D, ATP11A, ATP11AUN, ATP11B, ATP12A, ATP13A2, ATP13A4, ATP1A1, ATP1A2, ATP1A3,
ATP1A4, ATP1B1, ATP1B2, ATP1B3, ATP1B4, ATP23, ATP2A2, ATP2A3, ATP2B1, ATP2B2, ATP2B4, ATP2C1, ATP2C2, ATP4A, ATP4B, ATP5F1A, ATP5F1B, ATP5F1C, ATP5F1D, ATP5IF1, ATP5ME, ATP5MG, ATP5MJ, ATP5PB, ATP5PD,
ATP5PF, ATP5PO, ATP6AP1, ATP6AP1L, ATP6AP2, ATP6V0A1, ATP6V0A2, ATP6V0D2, ATP6V1A, ATP6V1B1, ATP6V1B2, ATP6V1C1, ATP6V1C2, ATP6V1D, ATP6V1E1, ATP6V1F, ATP6V1H, ATP7A, ATP8A1, ATP8A2, ATP8B1, ATP8B3, ATP8B4, ATP9A, ATP9B,
ATPAF1, ATPAF2, ATR, ATRIP, ATRNL1, ATRX, ATXN1, ATXN10, ATXN2, ATXN2L, ATXN3, ATXN3L, ATXN7, ATXN7L1, ATXN7L2, ATXN7L3, AUH, AUP1, AURKA, AURKAIP1, AURKB, AUTS2, AVEN, AVL9, AVPI1,
AVPR1B, AXDND1, AXIN1, AXIN2, AXL, AZI2, AZIN1, AZIN2, B1AKH7, B2M, B3GALNT1, B3GALNT2, B3GALT5-AS1, B3GAT1, B3GAT2, B3GAT3, B3GLCT, B3GNT1, B3GNT3, B3GNT5, B3GNT8, B3GNT9, B4DH84, B4DNW2, B4DUG6,
B4GALNT1, B4GALNT2, B4GALNT4, B4GALT1, B4GALT3, B4GALT6, B4GALT7, B5MC12, B5MCZ7, B8ZZ63, B8ZZR3, B8ZZY5, B9A019, B9D2, BAALC, BACE1, BACE2, BACH2, BAD, BAG1, BAG2, BAG3, BAG4, BAG5, BAG6,
BAHCC1, BAHD1, BAIAP2, BAIAP2L1, BAIAP2L2, BAIAP3, BAMBI, BANF1, BANF2, BAP1, BARD1, BARHL1, BARHL2, BASP1, BATF2, BAX, BAZ1A, BAZ1B, BAZ2B, BBOF1, BBOX1, BBS5, BBS9, BBX, BCAN,
BCAP29, BCAP31, BCAR1, BCAR3, BCAS1, BCAS3, BCAS4, BCAT1, BCDIN3D, BCHE, BCKDHA, BCKDHB, BCKDK, BCL10, BCL11A, BCL11B, BCL2L1, BCL2L10, BCL2L11, BCL2L12, BCL2L13, BCL2L14, BCL2L15, BCL2L2, BCL3,
BCL7A, BCL9, BCLAF1, BCLAF3, BCO1, BCO2, BCORL1, BCR, BCS1L, BDH1, BDH2, BDKRB1, BDKRB2, BDNF, BEAN1, BECN1, BEGAIN, BEND3, BEND4, BEND5, BEND6, BEST3, BET1, BET1L, BEX1,
BEX2, BEX3, BEX5, BFSP2, BGN, BHLHA15, BHLHA9, BHLHE22, BHLHE23, BHLHE40, BICC1, BICD1, BICD2, BICDL1, BICDL2, BICRA, BICRAL, BID, BIK, BIN1, BIN2, BIN3, BIRC2, BIRC5, BIRC7,
BIRC8, BLACE, BLM, BLMH, BLNK, BLOC1S1, BLOC1S4, BLOC1S6, BLTP1, BLTP2, BLTP3B, BLVRA, BLVRB, BLZF1, BMAL1, BMAL2, BMERB1, BMI1, BMP1, BMP2K, BMP3, BMP4, BMP6, BMPR1B, BMPR2,
BMS1, BMX, BNIP1, BNIP3, BNIP3L, BNIPL, BOC, BOD1L1, BOLA1, BOLA2, BOLA3, BOLL, BORA, BORCS5, BORCS6, BORCS7, BPIFB3, BPIFB6, BPIFC, BPNT2, BPTF, BRAF, BRAP, BRAT1, BRCA1,
BRCA2, BRD1, BRD3, BRD4, BRD7, BRD8, BRDT, BRF2, BRI3BP, BRINP1, BRINP3, BRIP1, BRIX1, BRMS1, BROX, BRPF1, BRPF3, BRS3, BRWD1, BRWD3, BSCL2, BSPRY, BSX, BTAF1, BTBD10,
BTBD18, BTBD19, BTBD3, BTBD6, BTBD7, BTBD8, BTBD9, BTF3, BTF3L4, BTG1, BTG3, BTK, BTN2A1, BTN3A3, BTNL8, BTNL9, BTRC, BUB1, BUB1B, BUB3, BUD13, BUD23, BUD31, BYSL, BZW1,
BZW2, C10orf120, C10orf71, C10orf88, C10orf90, C10orf95, C11ORF48, C11orf52, C11orf58, C11orf65, C11orf68, C11orf86, C11orf87, C11orf96, C12orf42, C12orf43, C12orf60, C14orf119, C14orf180, C14orf39, C14orf93, C15orf32, C15orf40, C16orf46, C16orf54,
C16orf78, C16orf86, C16orf89, C16orf96, C17orf100, C17orf58, C17orf67, C18orf32, C18orf54, C19orf12, C19orf18, C19orf33, C19orf38, C19orf44, C19orf47, C19orf48P, C19orf53, C1D, C1GALT1, C1GALT1C1, C1orf116, C1orf141, C1orf162, C1orf185, C1orf198,
C1orf21, C1orf216, C1orf220, C1orf226, C1orf35, C1orf50, C1orf52, C1orf54, C1orf56, C1orf74, C1orf87, C1QA, C1QBP, C1QC, C1QL2, C1QTNF12, C1QTNF2, C1QTNF4, C1QTNF7, C1QTNF8, C1RL, C20orf144, C20orf96, C21orf58, C21orf91,
C22orf15, C22orf46P, C2CD2, C2CD2L, C2CD3, C2CD5, C2orf42, C2orf66, C2orf69, C2orf80, C2orf81, C3, C3orf18, C3orf36, C3orf38, C3orf52, C3orf70, C4BPB, C4orf36, C4orf51, C5, C5AR1, C5AR2, C5orf15, C5orf22,
C5orf34, C5orf46, C5orf47, C5orf52, C5orf58, C6orf118, C6orf120, C6orf136, C6orf163, C6ORF50, C6orf58, C6orf62, C6orf89, C7, C7orf25, C7orf57, C8B, C8orf33, C8orf34, C8orf44, C8orf48, C8orf58, C8orf76, C8orf82, C9,
C9J9V8, C9JKK2, C9JYP6, C9orf153, C9orf163, C9orf40, C9orf43, C9orf50, C9orf57, C9orf72, C9orf78, CA10, CA11, CA12, CA13, CA14, CA2, CA3, CA4, CA5B, CA7, CAAP1, CAB39, CAB39L, CABCOCO1,
CABIN1, CABP1, CABP5, CABYR, CACFD1, CACHD1, CACNA1A, CACNA1B, CACNA1E, CACNA1G, CACNA1H, CACNA2D2, CACNA2D4, CACNB1, CACNB2, CACNB4, CACNG1, CACNG5, CACNG8, CACTIN, CACYBP, CAD, CADM2, CAGE1, CALB1,
CALB2, CALCOCO1, CALCOCO2, CALCR, CALCRL, CALD1, CALHM2, CALHM3, CALHM4, CALHM6, CALM1, CALML3, CALML6, CALN1, CALR, CALU, CALY, CAMK1, CAMK1D, CAMK1G, CAMK2A, CAMK2D, CAMK2G, CAMK4, CAMKK1,
CAMKK2, CAMKV, CAMLG, CAMP, CAMSAP1, CAMSAP2, CAMTA1, CAND2, CANT1, CANX, CAP1, CAP2, CAPG, CAPN1, CAPN10, CAPN11, CAPN12, CAPN13, CAPN14, CAPN15, CAPN3, CAPN5, CAPN6, CAPN8, CAPN9,
CAPNS1, CAPRIN1, CAPRIN2, CAPS2, CAPSL, CAPZA1, CAPZA2, CAPZB, CARD10, CARD14, CARD19, CARD8, CARF, CARHSP1, CARINH, CARM1, CARMIL1, CARMIL2, CARMIL3, CARNMT1, CARNS1, CARS1, CARS2, CARTPT, CASC3,
CASD1, CASK, CASKIN1, CASP1, CASP10, CASP16P, CASP2, CASP4, CASP5, CASP8, CASP9, CASQ1, CASQ2, CASS4, CAST, CASZ1, CATIP, CATSPER2, CATSPERB, CATSPERG, CATSPERQ, CATSPERT, CATSPERZ, CAV3, CAVIN4,
CBFA2T2, CBFB, CBL, CBLB, CBLIF, CBLL1, CBLL2, CBLN3, CBR1, CBR3, CBR4, CBX1, CBX3, CBX4, CBX5, CBX6, CBX7, CBX8, CC2D1A, CC2D1B, CCAR1, CCAR2, CCBE1, CCDC102A, CCDC102B,
CCDC106, CCDC110, CCDC112, CCDC117, CCDC12, CCDC120, CCDC122, CCDC124, CCDC125, CCDC127, CCDC134, CCDC136, CCDC138, CCDC14, CCDC140, CCDC141, CCDC144A, CCDC144NL, CCDC146, CCDC148, CCDC15, CCDC150, CCDC152, CCDC154, CCDC159,
CCDC160, CCDC167, CCDC170, CCDC171, CCDC172, CCDC174, CCDC175, CCDC178, CCDC18, CCDC182, CCDC184, CCDC185, CCDC186, CCDC190, CCDC191, CCDC198, CCDC25, CCDC27, CCDC28B, CCDC30, CCDC32, CCDC34, CCDC38, CCDC40, CCDC42,
CCDC43, CCDC47, CCDC50, CCDC51, CCDC57, CCDC59, CCDC6, CCDC60, CCDC61, CCDC63, CCDC68, CCDC69, CCDC7, CCDC73, CCDC77, CCDC78, CCDC8, CCDC80, CCDC81, CCDC82, CCDC83, CCDC85A, CCDC85B, CCDC85C, CCDC86,
CCDC88C, CCDC89, CCDC9, CCDC91, CCDC92, CCDC93, CCDC97, CCDC9B, CCIN, CCK, CCKAR, CCKBR, CCL14, CCL17, CCL2, CCL23, CCL4, CCM2, CCN1, CCN2, CCN3, CCN4, CCNB2, CCNC, CCND1,
CCNDBP1, CCNE1, CCNE2, CCNG1, CCNG2, CCNI, CCNJ, CCNJL, CCNL1, CCNL2, CCNP, CCNT1, CCNT2, CCNY, CCNYL1, CCP110, CCR2, CCR4, CCR6, CCR9, CCSAP, CCSER1, CCSER2, CCT2, CCT3,
CCT4, CCT5, CCT6A, CCT6B, CCT7, CCT8, CCT8L2, CCZ1B, CD101, CD109, CD163L1, CD164, CD19, CD1A, CD1D, CD1E, CD200, CD209, CD226, CD244, CD247, CD274, CD276, CD2AP, CD2BP2,
CD300C, CD300LD, CD300LG, CD320, CD33, CD36, CD3D, CD3E, CD3G, CD4, CD44, CD5, CD53, CD55, CD59, CD63, CD68, CD74, CD79A, CD79B, CD80, CD86, CD8A, CD8B, CD9,
CD93, CD99L2, CDAN1, CDC123, CDC14A, CDC14B, CDC16, CDC20, CDC23, CDC25A, CDC25C, CDC26, CDC27, CDC34, CDC37, CDC37L1, CDC42, CDC42BPG, CDC42EP2, CDC42EP3, CDC42EP4, CDC42SE1, CDC45, CDC50A, CDC5L,
CDC6, CDC7, CDC73, CDCA2, CDCA7, CDCA8, CDH1, CDH10, CDH13, CDH17, CDH18, CDH2, CDH20, CDH22, CDH23, CDH5, CDH6, CDH8, CDH9, CDHR2, CDHR4, CDHR5, CDIP1, CDIPT, CDK1,
CDK11A, CDK12, CDK14, CDK15, CDK16, CDK17, CDK19, CDK2, CDK20, CDK2AP1, CDK4, CDK5, CDK5RAP2, CDK5RAP3, CDK7, CDK9, CDKL2, CDKL3, CDKL5, CDKN1B, CDKN1C, CDKN2A, CDKN2AIP, CDKN2B, CDKN2C,
CDKN2D, CDKN3, CDNF, CDO1, CDON, CDPF1, CDR2, CDR2L, CDS1, CDS2, CDT1, CDV3, CDX4, CDYL, CDYL2, CEACAM16, CEACAM18, CEACAM19, CEACAM21, CEACAM4, CEACAM6, CEBPB, CEBPZ, CECR2, CELF1,
CELF2, CELF3, CELF4, CELF5, CELSR2, CELSR3, CEMIP, CEMIP2, CENATAC, CEND1, CENPB, CENPBD1P, CENPE, CENPF, CENPH, CENPI, CENPL, CENPM, CENPP, CENPT, CENPU, CENPV, CEP104, CEP112, CEP120,
CEP126, CEP128, CEP15, CEP152, CEP162, CEP164, CEP170, CEP170B, CEP19, CEP192, CEP20, CEP290, CEP295, CEP350, CEP41, CEP44, CEP55, CEP57L1, CEP63, CEP68, CEP70, CEP72, CEP76, CEP78, CEP83,
CEP85, CEP85L, CEP89, CEP97, CERCAM, CERKL, CERS2, CERS3, CERS4, CERS5, CERS6, CERT1, CES1, CES2, CES3, CES4A, CES5A, CETN1, CETN2, CETN3, CFAP107, CFAP119, CFAP141, CFAP144, CFAP144P1,
CFAP157, CFAP161, CFAP20, CFAP206, CFAP210, CFAP251, CFAP263, CFAP299, CFAP300, CFAP36, CFAP410, CFAP45, CFAP46, CFAP47, CFAP52, CFAP53, CFAP54, CFAP57, CFAP61, CFAP65, CFAP68, CFAP70, CFAP77, CFAP90, CFAP92,
CFAP95, CFAP97, CFB, CFC1, CFC1B, CFD, CFDP1, CFH, CFHR1, CFHR5, CFI, CFL1, CFL2, CFLAR, CFTR, CGAS, CGGBP1, CGN, CGREF1, CGRRF1, CHAC1, CHADL, CHAF1A, CHAF1B, CHAMP1,
CHCHD1, CHCHD2, CHCHD3, CHCHD4, CHCHD5, CHCHD6, CHCHD7, CHD1, CHD1L, CHD2, CHD3, CHD4, CHD5, CHD6, CHD7, CHD9, CHDH, CHEK2, CHERP, CHGA, CHGB, CHI3L2, CHIA, CHID1, CHIT1,
CHL1, CHLSN, CHM, CHML, CHMP2A, CHMP2B, CHMP4B, CHMP4C, CHMP5, CHMP6, CHN2, CHODL, CHORDC1, CHP1, CHP2, CHPF, CHPF2, CHPT1, CHRD, CHRDL2, CHRM2, CHRM3, CHRM4, CHRM5, CHRNA1,
CHRNA10, CHRNA3, CHRNA4, CHRNA7, CHRNB1, CHRNB3, CHST10, CHST11, CHST12, CHST15, CHST2, CHST3, CHST5, CHST7, CHST8, CHST9, CHTOP, CHUK, CHURC1-FNTB, CIAO1, CIAO2A, CIAO2B, CIAO3, CIART, CIB2,
CIB3, CIB4, CIBAR1, CIC, CIDEB, CIDEC, CIITA, CILP, CILP2, CIMAP1A, CIMAP1D, CIMAP2, CIMAP3, CIMIP2A, CIMIP2C, CIMIP6, CIP2A, CIROZ, CIRSR, CISD2, CISD3, CISH, CIT, CITED2, CIZ1,
CKAP2, CKAP2L, CKAP4, CKAP5, CKB, CKMT1B, CKS2, CLASP1, CLCA4, CLCC1, CLCN2, CLCN3, CLCN4, CLCN6, CLCN7, CLDN1, CLDN10, CLDN11, CLDN12, CLDN15, CLDN18, CLDN3, CLDN4, CLDN6, CLDN7,
CLDN9, CLDND1, CLEC10A, CLEC14A, CLEC16A, CLEC18A, CLEC18B, CLEC18C, CLEC1A, CLEC2D, CLEC2L, CLEC3A, CLEC3B, CLEC4C, CLEC4D, CLEC4E, CLEC4F, CLEC7A, CLGN, CLHC1, CLIC2, CLIC4, CLIC6, CLINT1, CLIP1,
CLIP2, CLIP3, CLIP4, CLK2, CLK4, CLMN, CLN5, CLNK, CLNS1A, CLOCK, CLP1, CLPB, CLPP, CLPSL2, CLPTM1L, CLPX, CLRN1, CLRN2, CLRN3, CLTC, CLU, CLUH, CLUL1, CLVS1, CLVS2,
CLXN, CLYBL, CMAS, CMC1, CMC2, CMC4, CMKLR2, CMPK2, CMSS1, CMTM1, CMTM2, CMTM4, CMTM5, CMTM6, CMTM8, CMTR1, CMTR2, CMYA5, CNBD1, CNBD2, CNDP1, CNDP2, CNEP1R1, CNGA2, CNIH1,
CNIH2, CNIH4, CNKSR1, CNKSR3, CNN1, CNN3, CNNM1, CNNM3, CNNM4, CNOT1, CNOT10, CNOT12, CNOT3, CNOT4, CNOT6, CNOT8, CNOT9, CNP, CNPY1, CNPY2, CNPY3, CNPY4, CNR1, CNR2, CNRIP1,
CNST, CNTD1, CNTF, CNTFR, CNTLN, CNTN2, CNTN5, CNTN6, CNTNAP1, CNTNAP2, CNTNAP3, CNTNAP3B, CNTNAP4, CNTRL, CNTROB, COA1, COA3, COA4, COA5, COA6, COA7, COASY, COBL, COBLL1, COG1,
COG3, COG4, COG5, COG6, COG7, COG8, COIL, COL10A1, COL11A1, COL12A1, COL13A1, COL15A1, COL16A1, COL18A1, COL19A1, COL1A1, COL1A2, COL20A1, COL21A1, COL22A1, COL23A1, COL25A1, COL3A1, COL4A1, COL5A3,
COL6A1, COL6A2, COL6A3, COL6A5, COL6A6, COL9A3, COLEC10, COLEC11, COLGALT2, COMMD1, COMMD10, COMMD2, COMMD3, COMMD8, COMMD9, COMT, COMTD1, COP1, COPA, COPB1, COPB2, COPE, COPG1, COPRS, COPS2,
COPS3, COPS4, COPS5, COPS6, COPS7A, COPS7B, COPS8, COPS9, COPZ1, COQ10B, COQ3, COQ4, COQ6, COQ8A, COQ8B, COQ9, CORO1A, CORO1B, CORO1C, CORO2B, CORO6, COTL1, COX10, COX11, COX14,
COX15, COX17, COX18, COX20, COX4I1, COX4I2, COX5A, COX5B, COX6A1, COX6A1P2, COX6B1, COX6C, COX7B, COX7C, COXFA4L3, CP, CPA1, CPA2, CPA3, CPA4, CPAMD8, CPB1, CPB2, CPD, CPE,
CPEB4, CPED1, CPLANE1, CPLANE2, CPN1, CPN2, CPNE2, CPNE3, CPNE4, CPNE5, CPNE6, CPNE9, CPPED1, CPQ, CPS1, CPSF2, CPSF3, CPSF4, CPSF6, CPSF7, CPT1A, CPT1B, CPT1C, CPT2, CPXCR1,
CR1, CR2, CRABP1, CRABP2, CRACD, CRACDL, CRACR2A, CRACR2B, CRADD, CRAMP1, CRAT, CRB2, CRBN, CRCP, CREB1, CREB3L1, CREB3L2, CREB3L3, CREBBP, CREBL2, CREBZF, CRELD1, CRELD2, CRH, CRHR2,
CRIP3, CRIPT, CRISP2, CRISPLD1, CRISPLD2, CRLF1, CRMP1, CRNKL1, CROT, CRP, CRPPA, CRTAC1, CRTAM, CRTAP, CRTC1, CRTC2, CRTC3, CRX, CRY1, CRY2, CRYAB, CRYBA2, CRYBG1, CRYBG2, CRYGN,
CRYGS, CRYL1, CRYM, CRYZ, CRYZL1, CS, CSAD, CSDC2, CSDE1, CSE1L, CSF1R, CSF2RB, CSF3, CSGALNACT2, CSK, CSKMT, CSMD3, CSNK1A1, CSNK1D, CSNK1E, CSNK1G1, CSNK1G3, CSNK2A1, CSPG4, CSRNP2,
CSRNP3, CSRP1, CSRP2, CST3, CST9, CSTB, CSTF1, CSTF2, CSTF2T, CSTF3, CSTPP1, CT45A1, CT45A2, CT45A5, CT62, CT83, CTAGE1, CTAGE4, CTAGE8, CTBP1, CTBP2, CTBS, CTC1, CTCF, CTDNEP1,
CTDP1, CTDSP2, CTF1, CTHRC1, CTIF, CTNNA1, CTNNA2, CTNNA3, CTNNB1, CTNNBL1, CTNND2, CTPS1, CTPS2, CTSA, CTSB, CTSC, CTSD, CTSF, CTSV, CTSW, CTSZ, CTTN, CTTNBP2, CTTNBP2NL, CTU2,
CTXN1, CUEDC1, CUL1, CUL2, CUL3, CUL4B, CUL5, CUL7, CUTC, CUX2, CWC22, CWC25, CWC27, CWF19L1, CWF19L2, CWH43, CX3CL1, CX3CR1, CXADR, CXCL11, CXCL12, CXCL13, CXCL14, CXCL5, CXCR5,
CXorf58, CXorf65, CXXC1, CXXC4, CXXC5, CYB561, CYB561D1, CYB561D2, CYB5B, CYB5D1, CYB5D2, CYB5R1, CYB5R2, CYB5R3, CYB5R4, CYB5R5, CYBA, CYBC1, CYC1, CYCS, CYFIP2, CYLC1, CYLD, CYP1B1, CYP20A1,
CYP24A1, CYP26B1, CYP27A1, CYP2B6, CYP2C19, CYP2C8, CYP2C9, CYP2D6, CYP2E1, CYP2R1, CYP2U1, CYP2W1, CYP39A1, CYP46A1, CYP4B1, CYP4F11, CYP4F2, CYP4F22, CYP4Z1, CYP7B1, CYREN, CYRIA, CYRIB, CYSRT1, CYTH3,
CYTIP, CYYR1, D3DNK7, D6REZ9, DAAM1, DAAM2, DAB1, DAB2, DAB2IP, DACH2, DACT1, DACT2, DACT3, DAD1, DALRD3, DAND5, DAO, DAP, DAP3, DAPK1, DAPK3, DAPL1, DAPP1, DARS1, DARS2,
DAZAP1, DBI, DBN1, DBNDD1, DBNDD2, DBP, DBR1, DBT, DCAF1, DCAF10, DCAF11, DCAF12L1, DCAF12L2, DCAF13, DCAF16, DCAF17, DCAF4, DCAF5, DCAF7, DCAF8, DCAF8L1, DCBLD2, DCC, DCDC1, DCDC2C,
DCHS1, DCLK1, DCLK3, DCLRE1A, DCP1B, DCP2, DCPH1, DCPS, DCST1, DCTD, DCTN1, DCTN2, DCTN3, DCTN4, DCTN5, DCTN6, DCUN1D1, DCUN1D2, DCUN1D3, DCUN1D4, DCUN1D5, DCX, DCXR, DDA1, DDAH1,
DDB1, DDB2, DDC, DDHD2, DDI2, DDIAS, DDIT4, DDIT4L, DDN, DDO, DDOST, DDT, DDX1, DDX10, DDX17, DDX18, DDX19A, DDX19B, DDX20, DDX21, DDX23, DDX24, DDX25, DDX27, DDX28,
DDX39A, DDX3X, DDX3Y, DDX4, DDX41, DDX42, DDX43, DDX46, DDX47, DDX49, DDX5, DDX50, DDX52, DDX53, DDX54, DDX55, DDX56, DDX59, DDX6, DDX60, DDX60L, DEAF1, DECR1, DECR2, DEDD2,
DEF8, DEFB113, DEFB119, DEFB121, DEFB129, DEFB131A, DEFB132, DEFB133, DEGS1, DEK, DELE1, DEMA1, DENND10, DENND1A, DENND1B, DENND2A, DENND2B, DENND2C, DENND3, DENND4B, DENND4C, DENND5A, DENND5B, DENND6B, DENR,
DEPDC1, DEPDC7, DEPP1, DEPTOR, DERL1, DERL2, DES, DESI1, DEUP1, DEXI, DFFA, DFFB, DGAT1, DGAT2, DGAT2L6, DGCR6, DGCR6L, DGCR8, DGKA, DGKD, DGKE, DGKH, DGKQ, DGKZ, DGLUCY,
DGUOK, DHAS1, DHCR24, DHCR7, DHDDS, DHDH, DHFR, DHFR2, DHH, DHODH, DHPS, DHRS1, DHRS11, DHRS12, DHRS13, DHRS3, DHRS7, DHRS7B, DHRS7C, DHRS9, DHRSX, DHTKD1, DHX15, DHX29, DHX30,
DHX32, DHX35, DHX36, DHX37, DHX38, DHX40, DHX58, DHX8, DHX9, DIABLO, DIAPH1, DIAPH2, DIAPH3, DICER1, DIDO1, DIMT1, DIO2, DIP2B, DIP2C, DIP2C-AS1, DIPK1A, DIPK1B, DIPK2A, DIPK2B, DIRAS2,
DIRAS3, DIS3, DIS3L, DISC1, DKC1, DKFZP666M039, DKFZP667F0711, DKFZP779J2370, DKK1, DKK2, DKK3, DKKL1, DLAT, DLC1, DLD, DLEC1, DLEU1, DLG2, DLG4, DLG5, DLGAP1, DLGAP2, DLGAP3, DLL3, DLL4,
DLST, DLX1, DLX2, DLX3, DLX5, DMAC1, DMAC2, DMAC2L, DMAP1, DMBX1, DMC1, DMD, DMP1, DMPK, DMRTA2, DMRTC2, DMTF1, DMTN, DMXL1, DMXL2, DNA2, DNAAF1, DNAAF10, DNAAF11, DNAAF2,
DNAAF3, DNAAF9, DNAH1, DNAH10, DNAH14, DNAH17, DNAH5, DNAH6, DNAH7, DNAH8, DNAI1, DNAI2, DNAI3, DNAI7, DNAJA1, DNAJA2, DNAJA3, DNAJA4, DNAJB1, DNAJB11, DNAJB12, DNAJB14, DNAJB2, DNAJB4, DNAJB5,
DNAJB6, DNAJB7, DNAJB9, DNAJC1, DNAJC10, DNAJC11, DNAJC12, DNAJC13, DNAJC14, DNAJC17, DNAJC18, DNAJC19, DNAJC2, DNAJC21, DNAJC22, DNAJC24, DNAJC27, DNAJC28, DNAJC3, DNAJC30, DNAJC4, DNAJC5, DNAJC7, DNAJC8, DNAJC9,
DNAL1, DNAL4, DNASE1L3, DNASE2, DNER, DNM1, DNM1L, DNM2, DNMT1, DNMT3A, DNMT3B, DNMT3L, DNPEP, DNPH1, DNTTIP1, DNTTIP2, DOCK1, DOCK3, DOCK5, DOCK6, DOCK7, DOCK8, DOCK8-AS1, DOCK9, DOHH,
DOK1, DOK6, DOK7, DOLPP1, DOP1A, DOP1B, DPAGT1, DPCD, DPEP2, DPF1, DPH5, DPH6, DPH7, DPM1, DPM2, DPM3, DPP7, DPP8, DPP9, DPPA2, DPY19L1, DPY19L3, DPY30, DPYSL2, DPYSL3,
DPYSL4, DPYSL5, DQX1, DR1, DRAM1, DRAM2, DRAP1, DRAXIN, DRC10, DRC11, DRC2, DRC4, DRC5, DRC7, DRC8, DRC9, DRD1, DRD2, DRG2, DRICH1, DSC3, DSCAM, DSCC1, DSCR4, DSCR8,
DSG1, DSG2, DSG3, DSN1, DSPP, DST, DSTN, DSTYK, DTD1, DTD2, DTHD1, DTNA, DTNBP1, DTWD1, DTX1, DTX3, DTX4, DTYMK, DUOX1, DUOXA1, DUS1L, DUS3L, DUS4L, DUSP1, DUSP10,
DUSP11, DUSP14, DUSP18, DUSP22, DUSP23, DUSP26, DUSP28, DUSP29, DUSP6, DUT, DUXB, DVL1, DVL2, DVL3, DYDC1, DYDC2, DYM, DYNC1H1, DYNC1I1, DYNC1I2, DYNC1LI1, DYNC2H1, DYNC2I1, DYNC2I2, DYNLRB1,
DYNLRB2, DYNLT2B, DYNLT3, DYRK1A, DYRK2, DYRK4, DYSF, DZANK1, DZIP1L, DZIP3, E2F1, E2F2, E7EN36, E7ENT1, E7EP86, E7EPV4, E7ER63, E9PJI5, E9PPY9, EAF2, EAPP, EARS2, EBAG9, EBF2, EBI3,
EBNA1BP2, ECE1, ECE2, ECH1, ECHDC1, ECHS1, ECI1, ECI2, ECM2, ECRG4, ECSIT, ECT2L, EDA, EDAR, EDARADD, EDC3, EDC4, EDDM3B, EDEM1, EDEM2, EDEM3, EDF1, EDIL3, EDN1, EDNRA

Gene list: Lateral_ventricle
